Organism: Homo sapiens
Source: miEAA, NPInter mature

microRNAs (75):
hsa-miR-4307, hsa-miR-185-3p, hsa-miR-4271, hsa-miR-1298-5p, hsa-miR-3120-3p, hsa-miR-20b-3p, hsa-miR-17-3p, hsa-miR-938, hsa-miR-2110, hsa-miR-3187-3p, hsa-miR-373-3p, hsa-miR-330-3p, hsa-miR-1234-3p, hsa-miR-520c-3p, hsa-miR-590-3p, hsa-miR-3147, hsa-miR-302a-3p, hsa-miR-29b-2-5p, hsa-miR-1257, hsa-miR-380-3p, hsa-miR-302d-3p, hsa-miR-513b-5p, hsa-miR-106a-3p, hsa-miR-635, hsa-miR-520d-3p,
hsa-miR-3161, hsa-miR-3144-3p, hsa-miR-569, hsa-miR-556-3p, hsa-miR-106b-3p, hsa-miR-3151-5p, hsa-miR-491-3p, hsa-miR-302c-3p, hsa-miR-653-5p, hsa-miR-526b-3p, hsa-miR-3145-3p, hsa-miR-18a-3p, hsa-miR-654-3p, hsa-miR-4311, hsa-miR-302b-3p, hsa-miR-520e-3p, hsa-miR-520b-3p, hsa-miR-545-3p, hsa-miR-518a-3p, hsa-miR-2861, hsa-miR-15b-3p, hsa-miR-374a-3p, hsa-miR-3153, hsa-miR-92a-2-5p, hsa-miR-93-3p,
hsa-miR-633, hsa-miR-372-3p, hsa-miR-20a-3p, hsa-miR-628-3p, hsa-miR-541-3p, hsa-miR-1264, hsa-miR-4291, hsa-miR-142-3p, hsa-miR-3065-3p, hsa-miR-137-3p, hsa-miR-302e, hsa-miR-578, hsa-miR-520f-3p, hsa-miR-3150a-3p, hsa-miR-582-3p, hsa-miR-4261, hsa-miR-596, hsa-miR-140-3p, hsa-miR-527, hsa-miR-126-3p, hsa-miR-520a-3p, hsa-miR-802, hsa-miR-552-3p, hsa-miR-100-3p, hsa-miR-224-3p

microRNA set: CRYAB
